Compounds and their targets, Probes & Drugs
Organism: Homo sapiens
Each line gives the genes, then the name.

CTSK (covalent) -> PD235180
CTSK (covalent) -> PD235181
CTSK (covalent); CTSL (covalent); CTSS (covalent) -> PD138701
CTSK (covalent; biochemical pActivity 4.67) -> PD139650
CTSK (covalent; biochemical pActivity 4.67) -> PD139654
CTSK (covalent; biochemical pActivity 4.71) -> PD139447
CTSK (covalent; biochemical pActivity 4.71) -> PD139660
CTSK (covalent; biochemical pActivity 4.74) -> PD139449
CTSK (covalent; biochemical pActivity 4.86); CTSL (covalent; biochemical pActivity 4.64); CTSB (covalent; biochemical pActivity 4.12) -> PD140517
CTSK (covalent; biochemical pActivity 4.88) -> PD139655
CTSK (covalent; biochemical pActivity 4.98) -> PD139646
CTSK (covalent; biochemical pActivity 5.02) -> PD139446
CTSK (covalent; biochemical pActivity 5.12) -> PD139454
CTSK (covalent; biochemical pActivity 5.24) -> PD139452
CTSK (covalent; biochemical pActivity 5.28) -> PD139457
CTSK (covalent; biochemical pActivity 5.34) -> PD139448
CTSK (covalent; biochemical pActivity 5.47) -> PD139445
CTSK (covalent; biochemical pActivity 5.47) -> PD139667
CTSK (covalent; biochemical pActivity 5.57) -> PD139456
CTSK (covalent; biochemical pActivity 5.8) -> PD139642
CTSK (covalent; biochemical pActivity 5.89) -> PD139673
CTSK (covalent; biochemical pActivity 6.01) -> PD235111
CTSK (covalent; biochemical pActivity 6.4) -> PD139666
CTSK (covalent; biochemical pActivity 6.44); CTSL (covalent; biochemical pActivity 6.35); CTSB (covalent; biochemical pActivity 5.64) -> PD140604
CTSK (covalent; biochemical pActivity 6.45) -> PD235171
CTSK (covalent; biochemical pActivity 6.46) -> PD135273
CTSK (covalent; biochemical pActivity 6.54) -> PD135275
CTSK (covalent; biochemical pActivity 6.63) -> PD235170
CTSK (covalent; biochemical pActivity 6.7); RORC (biochemical pActivity 4.6) -> PD139663
CTSK (covalent; biochemical pActivity 6.94) -> PD138748
CTSK (covalent; biochemical pActivity 7.0) -> PD139648
CTSK (covalent; biochemical pActivity 7.0); CTSL (covalent; biochemical pActivity 6.82); CTSB (covalent; biochemical pActivity 5.96) -> PD140518
CTSK (covalent; biochemical pActivity 7.1); CTSS (covalent; biochemical pActivity 7.64); CTSL (covalent) -> PD138688
CTSK (covalent; biochemical pActivity 7.14); CTSB (covalent; biochemical pActivity 6.7); CTSL (covalent; biochemical pActivity 7.27) -> PD140514
CTSK (covalent; biochemical pActivity 7.15); CTSB (covalent; biochemical pActivity 6.6); CTSL (covalent; biochemical pActivity 6.19) -> PD140521
CTSK (covalent; biochemical pActivity 7.15); CTSS (biochemical pActivity 5.4) -> PD138751
CTSK (covalent; biochemical pActivity 7.17); CTSS (covalent; biochemical pActivity 7.64); CTSL (covalent) -> PD138685
CTSK (covalent; biochemical pActivity 7.21) -> PD235169
CTSK (covalent; biochemical pActivity 7.22); CTSS (covalent; biochemical pActivity 7.64); CTSL (covalent) -> PD138693
CTSK (covalent; biochemical pActivity 7.26); CTSS (biochemical pActivity 6.0) -> PD138747
